Organism: Aspergillus nidulans FGSC A4
Source: Gene Ontology annotations
Aspect: molecular function
Evidence codes: IBA biological aspect of ancestor; IEA electronic annotation

Genes annotated directly (1):
- ANIA_04957: enables, IBA; IEA

GO term: galactokinase activity
Catalysis of the reaction: D-galactose + ATP = alpha-D-galactose 1-phosphate + ADP + 2 H+.
Identifier: GO:0004335
Parent terms: is a phosphotransferase activity, alcohol group as acceptor; is a carbohydrate kinase activity
